SNAI1 (snail family transcriptional repressor 1)
Homo sapiens, ChEA3 tissue library, liver

Content: genes co-expressed with the factor in samples of this tissue

Co-expressed genes (300):
ITPRIP, STC1, PPP1R18, RASD2, GFPT2, SMAD7, IER3, HAS1, MMP19, INHBA, TGFB1, PLAUR, METRNL, TNFAIP6, XYLT1, PTPN1, MMP2, P4HA3, DDIT4, HTRA3, RNF19B, CLMP, CEMIP, SH3PXD2B, MEDAG,
LHX6, KCNK2, IGFBP5, IL11, ANGPTL4, AMPD3, CSNK1E, HSPB2, PI15, FOXC2, PRRX1, ADAMTS4, STC2, NR4A3, CDH13, RHOQ, DLG4, CSF3, ADM, ADAM12, SYN2, HIC1, NOTCH3, LIMS4, CLEC11A,
PFKFB3, CCN4, RIPK2, IL1A, FMNL3, ABL1, TGFBI, COL6A2, ELL, VIM, MEF2D, ACAN, HSPG2, TWIST1, TIMP1, NR4A1, SUSD6, CD44, COL6A3, C10orf55, MMP3, DENND3, FBXO32, CBARP, DNAH10,
SPRY4, TWIST2, STING1, TSHZ3, TNFAIP3, IGFBP6, FHOD1, CACNB1, HAS2, NBL1, SLC6A6, MEX3B, KIRREL1, EMP1, YBX3, CXCL8, LEP, HILPDA, PDLIM4, ADPRHL1, GPR173, MAP7D1, A4GALT, TPM4, CFAP96,
PRDM8, CSGALNACT2, DNAJC18, RCN3, BHLHE41, DNAJB5, POPDC3, RHCG, MRC2, HBEGF, ZEB1, MTF1, TBKBP1, FOXC1, TFPI2, DACT1, NAV1, GAS1, ITGA5, ARHGEF19, ICAM5, CLIP3, NRIP3, BGN, TTC4P1,
ENO2, HK2, SLC9A5, SCARF2, DLX2, LGALS1, SH2B2, MYADM, GARIN5B, RFLNB, SYDE1, SFRP1, RHOJ, PPP1R14C, ANGPTL2, FOXF1, PGM2L1, PHC2, DENND5A, KLF7, DCN, ADAMTS7, CHI3L2, APCDD1L, POPDC1,
MMP14, RASSF8, GEM, TMEM119, HRH1, ZC3H12A, SPRED3, SMTN, OLAH, TPM2, NLGN2, CAMKK1, ISLR, PHF21A, OSBPL5, ENG, PLK3, DIRAS1, FAP, RP11-404P21.8, SPOCD1, STON1, INSL5, BTN2A1, NCS1,
GPR84, RFX8, SAMD8, EN1, AOC2, MXRA7, NYAP1, SBSN, CAMK1G, FAM219A, ARAP3, PDGFRB, MROH9, KLF17, BCL6, SERPINE1, HOMER3, SLC16A3, WNT5B, PCDHGA12, FN1, HMGN2P3, STAC2, BHLHE40, LPAR1,
JMJD6, BCL6B, RHOQP2, CHN1, PLEKHG5, GPR176, ZYX, SCUBE3, PHLDB1, EFEMP2, LMCD1, FTLP15, PLXND1, CACNB3, HMGA1P1, UPP1, TMEM121B, PDLIM7, POSTN, KLHL26, RASA3, TGFB1I1, KLHL21, CTB-14A14.2, CALU,
GNAI2, COTL1, ELF4, SH3GL1, RARA, IL24, SKI, MAP1S, SMG6, VEGFA, MPP2, CYBRD1, ELK3, IL6, ITGA10, MEIS3, SBNO2, BAG3, VASN, PIP5K1C, PLEKHM2, NRXN2, KCTD10, FGF7, RP13-39P12.2,
SHISAL1, TMEM255B, LUZP1, FOXD1, COL6A1, TAMALIN, CPT1C, ITGA11, CXCL3, SEC14L1, HMGXB3, ETV3, LCN1, MINAR1, TMEM184B, LCE2A, ACTN1, TIPE3, POLR3D, RLF, KDM3A, SLC9A1, ATP8B2, ERMN, WDR47,
FOSB, RECQL, HMGN2P31, TMEM87A, TREM1, TRAF3IP2, ABI3BP, MYO9B, RP11-155G14.5, GNB3, GS1-184P14.2, ZBTB4, PHF13, FMN2, SPRY3, SPOCK1, TGIF1, RNASE9, ADAM17, SULF1, SYT11, UBTD1, UQCRFS1P2, PDGFB, MED26
